Organism: Homo sapiens
Source: Harmonizome dataset WikiPathways Pathways 2024
Set type: pathway
Association: protein-pathway associations from curated pathways
Measurement: association by literature curation

Genes (7):
- PYCARD (PYD and CARD domain containing)
- CASP1 (caspase 1)
- TRAF3 (TNF receptor associated factor 3)
- NFKB1 (nuclear factor kappa B subunit 1)
- IL1B (interleukin 1 beta)
- RELA (RELA proto-oncogene, NF-kB subunit)
- NLRP3 (NLR family pyrin domain containing 3)

Gene set: Activation of NLRP3 inflammasome by SARS CoV 2
Link: https://www.wikipathways.org/pathways/WP4876.html
